Disease: middle cerebral artery infarction
Species: Caenorhabditis elegans
Database: Alliance of Genome Resources disease annotations
Description: NECROSIS occurring in the MIDDLE CEREBRAL ARTERY distribution system which brings blood to the entire lateral aspects of each CEREBRAL HEMISPHERE. Clinical signs include impaired cognition; APHASIA; AGRAPHIA; weak and numbness in the face and arms, contralaterally or bilaterally depending on the infarction.
Identifier: DOID:3525
Synonyms: cerebral infarction, middle cerebral artery; Left Middle Cerebral Artery Infarction; MCA Infarction; MCAO; Middle Cerebral Artery Circulation Infarction; Middle Cerebral Artery Embolic Infarction
Parent terms: is a cerebral infarction; is a cerebral arterial disease
Evidence codes: IEA electronic annotation

Associated genes (139):
- acn-1 (Inactive angiotensin-converting enzyme-related protein): marker via orthology, IEA based on Ace2 (Rno) | implicated via orthology, IEA based on Ace (Rno)
- aco-1 (Cytoplasmic aconitate hydratase): marker via orthology, IEA based on Ireb2 (Rno)
- apb-1 (AP complex subunit beta): marker via orthology, IEA based on Ap2b1 (Rno)
- apl-1 (Amyloid-beta-like protein): marker via orthology, IEA based on App (Rno)
- asd-1 (RRM domain-containing protein): marker via orthology, IEA based on Rbfox3 (Rno)
- bec-1 (Beclin homolog): implicated via orthology, IEA based on Becn1 (Rno)
- C34C12.8 (GrpE protein homolog, mitochondrial): marker via orthology, IEA based on Grpel1 (Rno)
- C35A11.4 (Major facilitator superfamily (MFS) profile domain-containing protein): marker via orthology, IEA based on Slc2a1 (Rno)
- C50F2.5 (Tyrosine-protein phosphatase domain-containing protein): marker via orthology, IEA based on Ptprz1 (Rno)
- cat-2 (Biopterin-dependent aromatic amino acid hydroxylase family profile domain-containing protein;Tyrosine 3-monooxygenase): marker via orthology, IEA based on Th (Rno)
- cat-4 (GTP cyclohydrolase 1): marker via orthology, IEA based on Gch1 (Rno)
- ced-3 (Cell death protein 3 subunit p17): marker via orthology, IEA based on Casp3 (Rno), Casp6 (Rno) | implicated via orthology, IEA based on Casp3 (Rno)
- ced-9 (Apoptosis regulator ced-9): marker via orthology, IEA based on Bcl2 (Rno)
- crtc-1 (CREB-regulated transcription coactivator 1 homolog): marker via orthology, IEA based on Crtc1 (Rno)
- csb-1 (DNA repair and recombination protein RAD54-like): marker via orthology, IEA based on Ercc6 (Rno)
- cyp-14A1 (CYtochrome P450 family): marker via orthology, IEA based on Cyp2e1 (Rno)
- cyp-14A2 (CYtochrome P450 family): marker via orthology, IEA based on Cyp2e1 (Rno)
- cyp-14A4 (CYtochrome P450 family): marker via orthology, IEA based on Cyp2e1 (Rno)
- cyp-14A5 (CYtochrome P450 family): marker via orthology, IEA based on Cyp2e1 (Rno)
- cyp-23A1 (CYtochrome P450 family): marker via orthology, IEA based on Cyp2e1 (Rno)
- cyp-33A1 (CYtochrome P450 family): marker via orthology, IEA based on Cyp2e1 (Rno)
- cyp-33B1 (CYtochrome P450 family): marker via orthology, IEA based on Cyp2e1 (Rno)
- cyp-33C1 (CYtochrome P450 family): marker via orthology, IEA based on Cyp2e1 (Rno)
- cyp-33C11 (CYtochrome P450 family): marker via orthology, IEA based on Cyp2e1 (Rno)
- cyp-33C12 (CYtochrome P450 family): marker via orthology, IEA based on Cyp2e1 (Rno)
- cyp-33C2 (CYtochrome P450 family): marker via orthology, IEA based on Cyp2e1 (Rno)
- cyp-33C3 (CYtochrome P450 family): marker via orthology, IEA based on Cyp2e1 (Rno)
- cyp-33C4 (CYtochrome P450 family): marker via orthology, IEA based on Cyp2e1 (Rno)
- cyp-33C5 (CYtochrome P450 family): marker via orthology, IEA based on Cyp2e1 (Rno)
- cyp-33C6 (CYtochrome P450 family): marker via orthology, IEA based on Cyp2e1 (Rno)
- cyp-33C7 (CYtochrome P450 family): marker via orthology, IEA based on Cyp2e1 (Rno)
- cyp-33C8 (CYtochrome P450 family): marker via orthology, IEA based on Cyp2e1 (Rno)
- cyp-33C9 (CYtochrome P450 family): marker via orthology, IEA based on Cyp2e1 (Rno)
- cyp-33E1 (CYtochrome P450 family): marker via orthology, IEA based on Cyp2e1 (Rno)
- cyp-33E2 (CYtochrome P450 family): marker via orthology, IEA based on Cyp2e1 (Rno)
- cyp-34A1 (CYtochrome P450 family): marker via orthology, IEA based on Cyp2e1 (Rno)
- cyp-34A10 (CYtochrome P450 family): marker via orthology, IEA based on Cyp2e1 (Rno)
- cyp-34A2 (CYtochrome P450 family): marker via orthology, IEA based on Cyp2e1 (Rno)
- cyp-34A5 (CYtochrome P450 family): marker via orthology, IEA based on Cyp2e1 (Rno)
- cyp-34A6 (CYtochrome P450 family): marker via orthology, IEA based on Cyp2e1 (Rno)
- cyp-34A7 (CYtochrome P450 family): marker via orthology, IEA based on Cyp2e1 (Rno)
- cyp-34A8 (CYtochrome P450 family): marker via orthology, IEA based on Cyp2e1 (Rno)
- cyp-34A9 (CYtochrome P450 family): marker via orthology, IEA based on Cyp2e1 (Rno)
- cyp-35A1 (CYtochrome P450 family): marker via orthology, IEA based on Cyp2e1 (Rno)
- cyp-35A2 (CYtochrome P450 family): marker via orthology, IEA based on Cyp2e1 (Rno)
- cyp-35A3 (CYtochrome P450 family): marker via orthology, IEA based on Cyp2e1 (Rno)
- cyp-35A4 (CYtochrome P450 family): marker via orthology, IEA based on Cyp2e1 (Rno)
- cyp-35A5 (CYtochrome P450 family): marker via orthology, IEA based on Cyp2e1 (Rno)
- cyp-35B1 (CYtochrome P450 family): marker via orthology, IEA based on Cyp2e1 (Rno)
- cyp-35B2 (CYtochrome P450 family): marker via orthology, IEA based on Cyp2e1 (Rno)
- cyp-35B3 (CYtochrome P450 family): marker via orthology, IEA based on Cyp2e1 (Rno)
- cyp-35C1 (CYtochrome P450 family): marker via orthology, IEA based on Cyp2e1 (Rno)
- cyp-35D1 (putative cytochrome P450 cyp-35D1): marker via orthology, IEA based on Cyp2e1 (Rno)
- cyp-36A1 (putative cytochrome P450 CYP36A1): marker via orthology, IEA based on Cyp2e1 (Rno)
- dach-1 (CYtochrome P450 family): marker via orthology, IEA based on Cyp2e1 (Rno)
- daf-9 (3-ketosteroid oxygenase;Cytochrome P450): marker via orthology, IEA based on Cyp2e1 (Rno)
- dcr-1 (Death-promoting deoxyribonuclease): marker via orthology, IEA based on Dicer1 (Rno)
- dct-1 (NIP3 homolog): marker via orthology, IEA based on Bnip3 (Rno), Bnip3l (Rno)
- djr-1.1 (Glutathione-independent glyoxalase DJR-1.1): implicated via orthology, IEA based on PARK7 (Hsa)
- djr-1.2 (Glutathione-independent glyoxalase DJR-1.2): implicated via orthology, IEA based on PARK7 (Hsa)
- dlc-1 (Dynein light chain 1, cytoplasmic): marker via orthology, IEA based on Dynll1 (Rno)
- drag-1 (Repulsive guidance molecule B homolog drag-1): marker via orthology, IEA based on Rgma (Rno)
- egrh-1 (Early growth response factor homolog 1): marker via orthology, IEA based on Egr1 (Rno), Egr2 (Rno)
- egrh-2 (C2H2-type domain-containing protein): marker via orthology, IEA based on Egr1 (Rno), Egr2 (Rno)
- egrh-3 (C2H2-type domain-containing protein): marker via orthology, IEA based on Egr4 (Rno)
- eif-2alpha (Eukaryotic translation initiation factor 2 subunit 1): implicated via orthology, IEA based on Eif2s1 (Rno)
- epn-1 (ENTH domain-containing protein): marker via orthology, IEA based on Epn1 (Rno)
- F38B2.4 (Adenylate kinase isoenzyme 1): marker via orthology, IEA based on Ak1 (Rno)
- F53H4.6 (DNA repair and recombination protein RAD54-like): marker via orthology, IEA based on Ercc6 (Rno)
- F53H8.3 (Major facilitator superfamily (MFS) profile domain-containing protein): marker via orthology, IEA based on Slc2a1 (Rno)
- F59F5.3 (Protein kinase domain-containing protein): implicated via orthology, IEA based on Pdgfrb (Rno)
- fdgt-1 (Facilitated glucose transporter protein 1): marker via orthology, IEA based on Slc2a1 (Rno)
- fox-1 (Sex determination protein fox-1): marker via orthology, IEA based on Rbfox3 (Rno)
- gln-1 (glutamine synthetase): marker via orthology, IEA based on Glul (Rno)
- gln-2 (putative glutamine synthetase): marker via orthology, IEA based on Glul (Rno)
- gln-3 (Glutamine synthetase;glutamine synthetase): marker via orthology, IEA based on Glul (Rno)
- gln-5 (glutamine synthetase): marker via orthology, IEA based on Glul (Rno)
- gln-6 (glutamine synthetase): marker via orthology, IEA based on Glul (Rno)
- glt-1 (Excitatory amino acid transporter): marker via orthology, IEA based on Slc1a2 (Rno)
- glt-3 (Putative sodium-dependent excitatory amino acid transporter glt-3): marker via orthology, IEA based on Slc1a2 (Rno)
- glt-5 (Amino acid transporter): marker via orthology, IEA based on Slc1a2 (Rno)
- glt-6 (Putative sodium-dependent excitatory amino acid transporter glt-6): marker via orthology, IEA based on Slc1a2 (Rno)
- glt-7 (Amino acid transporter): marker via orthology, IEA based on Slc1a2 (Rno)
- gpd-1 (Glyceraldehyde-3-phosphate dehydrogenase 1): implicated via orthology, IEA based on Gapdh (Rno)
- gpd-2 (Glyceraldehyde-3-phosphate dehydrogenase 2): implicated via orthology, IEA based on Gapdh (Rno)
- gpd-3 (Glyceraldehyde-3-phosphate dehydrogenase 3): implicated via orthology, IEA based on Gapdh (Rno)
- gpd-4 (Glyceraldehyde-3-phosphate dehydrogenase 4): implicated via orthology, IEA based on Gapdh (Rno)
- gsk-3 (Glycogen synthase kinase-3): implicated via orthology, IEA based on Gsk3b (Rno)
- hda-4 (Histone deacetylase 4): marker via orthology, IEA based on Hdac4 (Rno), Hdac5 (Rno), Hdac9 (Rno)
- hif-1 (Hypoxia-inducible factor 1;PAS domain-containing protein): implicated via orthology, IEA based on Hif1a (Rno)
- hmg-1.2 (High mobility group protein 1.2): marker via orthology, IEA based on Hmgb1 (Rno)
- hsp-110 (Heat shock protein 110): implicated via orthology, IEA based on Hspa4 (Rno)
- K03B8.6 (uncharacterized protein): marker via orthology, IEA based on Mmp9 (Rno)
- K07C5.3 (PARP-type domain-containing protein): marker via orthology, IEA based on Lig3 (Rno)
- kcnl-1 (Calmodulin-binding domain-containing protein): implicated via orthology, IEA based on Kcnn4 (Rno)
- kcnl-3 (Small conductance calcium-activated potassium channel-like protein 3): implicated via orthology, IEA based on Kcnn4 (Rno)
- kcnl-4 (Calmodulin-binding domain-containing protein): implicated via orthology, IEA based on Kcnn4 (Rno)
- let-363 (Target of rapamycin homolog): implicated via orthology, IEA based on Mtor (Rno)
- let-756 (Protein let-756): marker via orthology, IEA based on Fgf2 (Rno)
- mpk-1 (Mitogen-activated protein kinase mpk-1): implicated via orthology, IEA based on Mapk1 (Rno), Mapk3 (Rno)
- ncam-1 (NCAM (neural cell adhesion molecule) homolog): implicated via orthology, IEA based on NCAM1 (Hsa), Ncam1 (Rno)
- nhx-1 (Sodium/hydrogen exchanger): implicated via orthology, IEA based on Slc9a1 (Rno)
- nkcc-1 (Solute carrier family 12 member 1;Solute carrier family 12 member 9): implicated via orthology, IEA based on Slc12a2 (Rno) | marker via orthology, IEA based on SLC12A2 (Hsa)
- nmr-1 (LITAF domain-containing protein): marker via orthology, IEA based on Grin1 (Rno)
- nmr-2 (Ionotropic glutamate receptor C-terminal domain-containing protein;PBPe domain-containing protein): marker via orthology, IEA based on Grin2a (Rno), Grin2b (Rno)
- parp-1 (Poly): marker via orthology, IEA based on Parp1 (Rno)
- pbo-4 (Na(+)/H(+) exchanger protein 7): implicated via orthology, IEA based on Slc9a1 (Rno)
- pkc-2 (Protein kinase C;Protein kinase C-like 2): marker via orthology, IEA based on PRKCG (Hsa)
- ptl-1 (Microtubule-associated protein): marker via orthology, IEA based on Mapt (Rno)
- qui-1 (Protein qui-1): marker via orthology, IEA based on Apaf1 (Rno)
- R09B5.11 (Facilitated glucose transporter homolog): marker via orthology, IEA based on Slc2a1 (Rno)
- rnt-1 (Runt-related transcription factor rnt-1): implicated via orthology, IEA based on Runx1 (Rno)
- rpl-28 (Large ribosomal subunit protein eL28): marker via orthology, IEA based on Rpl28 (Rno)
- sir-2.1 (NAD-dependent protein deacetylase sir-2.1): implicated via orthology, IEA based on Sirt1 (Rno)
- skn-1 (BZIP domain-containing protein;Protein skinhead-1): implicated via orthology, IEA based on Nfe2l2 (Rno)
- sknr-1 (BZIP domain-containing protein): implicated via orthology, IEA based on Nfe2l2 (Rno)
- sod-1 (Superoxide dismutase): implicated via orthology, IEA based on Sod1 (Rno)
- sod-5 (Superoxide dismutase): implicated via orthology, IEA based on Sod1 (Rno)
- srp-2 (Serpin domain-containing protein): marker via orthology, IEA based on Agt (Rno), Serpine1 (Rno)
- srp-6 (Serpin domain-containing protein): marker via orthology, IEA based on Agt (Rno)
- srp-7 (Serpin domain-containing protein): marker via orthology, IEA based on Agt (Rno)
- srp-8 (Serpin domain-containing protein): marker via orthology, IEA based on Agt (Rno)
- tol-1 (TIR domain-containing protein): marker via orthology, IEA based on Tlr4 (Rno)
- ula-1 (NEDD8-activating enzyme E1 regulatory subunit): marker via orthology, IEA based on Nae1 (Rno)
- unc-11 (Phosphatidylinositol-binding clathrin assembly protein unc-11): marker via orthology, IEA based on Snap91 (Rno)
- unc-43 (Calcium/calmodulin-dependent protein kinase II association-domain domain-containing protein;Calcium/calmodulin-dependent protein kinase type II): marker via orthology, IEA based on Camk2a (Rno)
- upp-1 (Uridine and thymidine phosphorylase): marker via orthology, IEA based on Upp1 (Rno)
- vab-1 (Ephrin receptor 1): marker via orthology, IEA based on Ephb2 (Rno)
- ver-1 (Protein ver-1): implicated via orthology, IEA based on Pdgfra (Rno)
- wah-1 (Pyr_redox_2 domain-containing protein): marker via orthology, IEA based on Aifm1 (Rno)
- wrt-1 (Warthog protein 1 N-product): implicated via orthology, IEA based on SHH (Hsa)
- wrt-4 (Warthog protein 4 N-product): implicated via orthology, IEA based on SHH (Hsa)
- wrt-6 (Warthog protein 6 N-product): implicated via orthology, IEA based on SHH (Hsa)
- wrt-7 (Warthog protein 1): implicated via orthology, IEA based on SHH (Hsa)
- wrt-8 (Warthog protein 8 N-product): implicated via orthology, IEA based on SHH (Hsa)
- Y37A1A.3 (Major facilitator superfamily (MFS) profile domain-containing protein): marker via orthology, IEA based on Slc2a1 (Rno)
- Y73B6BL.14 (DNA ligase ATP-dependent N-terminal domain-containing protein): marker via orthology, IEA based on Lig3 (Rno)
- zmp-2 (Matrix metalloproteinase-B): marker via orthology, IEA based on Mmp9 (Rno)
- zmp-3 (Matrix metalloproteinase-C): marker via orthology, IEA based on Mmp9 (Rno)
